Disease: Bradycardia
Species: Homo sapiens
Database: Rat Genome Database disease ontology annotations
Description: Cardiac arrhythmias that are characterized by excessively slow HEART RATE, usually below 50 beats per minute in human adults. They can be classified broadly into SINOATRIAL NODE dysfunction and ATRIOVENTRICULAR BLOCK.
Identifier: DOID:9007001
Synonyms: Bradyarrhythmia; Bradyarrhythmias; Bradycardias
Parent terms: is a Cardiac Arrhythmias
Child terms with annotated genes: Sinoatrial Node Dysfunction and Deafness (1)
Evidence codes: EXP inferred from experiment; IAGP association of genotype and phenotype; ISO sequence orthology

Genes annotated directly (56):
- CYP1A1 (cytochrome P450 family 1 subfamily A member 1): EXP from CTD PMID:26988683
- DNMT3A (DNA methyltransferase 3 alpha): IAGP from ClinVar PMID:25741868
- CRELD1 (CRELD disulfide isomerase 1): IAGP from ClinVar PMID:25741868
- AHCY (adenosylhomocysteinase): IAGP from ClinVar PMID:19177456
- UGP2 (UDP-glucose pyrophosphorylase 2): IAGP from ClinVar PMID:25741868
- PDYN (prodynorphin): EXP from CTD PMID:1676337
- LHB (luteinizing hormone subunit beta): EXP from CTD PMID:6350720
- APOB (apolipoprotein B): IAGP from ClinVar PMID:10388479
- DRD2 (dopamine receptor D2): EXP from CTD PMID:10626749
- GNB1 (G protein subunit beta 1): IAGP from ClinVar PMID:25741868
- HECW2 (HECT, C2 and WW domain containing E3 ubiquitin protein ligase 2): IAGP from ClinVar
- RYR1 (ryanodine receptor 1): IAGP from ClinVar PMID:25741868
- ADORA1 (adenosine A1 receptor): EXP from CTD PMID:18313046
- SLC30A5 (solute carrier family 30 member 5): ISO PMID:12095919
- KNG1 (kininogen 1): EXP from CTD PMID:1281941
- SURF1 (SURF1 cytochrome c oxidase assembly factor): IAGP from ClinVar PMID:28492532
- AGT (angiotensinogen): EXP from CTD PMID:9519251
- CASQ2 (calsequestrin 2): IAGP from ClinVar PMID:23861362
- CITED2 (Cbp/p300 interacting transactivator with ED-rich tail 2): IAGP from ClinVar PMID:25741868
- QRICH1 (glutamine rich 1): IAGP from ClinVar PMID:25741868
- EDN3 (endothelin 3): EXP from CTD PMID:1309933
- SCN5A (sodium voltage-gated channel alpha subunit 5): IAGP from ClinVar PMID:16199547
- CRH (corticotropin releasing hormone): EXP from CTD PMID:6093200
- HCN4 (hyperpolarization activated cyclic nucleotide gated potassium channel 4): IAGP from ClinVar
- MC4R (melanocortin 4 receptor): ISO PMID:24400148
- CHRM2 (cholinergic receptor muscarinic 2): EXP from CTD PMID:11181912
- TAF1 (TATA-box binding protein associated factor 1): IAGP from ClinVar
- TACR1 (tachykinin receptor 1): EXP from CTD PMID:9696263
- F11 (coagulation factor XI): IAGP from ClinVar PMID:15026311
- POMC (proopiomelanocortin): EXP from CTD PMID:1676337
- INS-IGF2 (INS-IGF2 readthrough): ISO from CTD PMID:3525850
- PRL (prolactin): EXP from CTD PMID:6350720
- NDUFAF8 (NADH:ubiquinone oxidoreductase complex assembly factor 8): IAGP from ClinVar PMID:25741868
- NUS1 (NUS1 dehydrodolichyl diphosphate synthase subunit): IAGP from ClinVar PMID:25741868
- EDN2 (endothelin 2): EXP from CTD PMID:1309933
- DOT1L (DOT1 like histone lysine methyltransferase): IAGP from ClinVar PMID:37827158
- HESX1 (HESX homeobox 1): IAGP from ClinVar PMID:19093031
- GCG (glucagon): EXP from CTD PMID:3277781
- UTS2 (urotensin 2): EXP from CTD PMID:16160878
- NISCH (nischarin): EXP from CTD PMID:11486246
- NTS (neurotensin): EXP from CTD PMID:2326505
- HTR1A (5-hydroxytryptamine receptor 1A): EXP from CTD PMID:2207497
- CACNA1D (calcium voltage-gated channel subunit alpha1 D): EXP from CTD PMID:26831068
- TRH (thyrotropin releasing hormone): EXP from CTD PMID:6350720
- KCNA1 (potassium voltage-gated channel subfamily A member 1): IAGP from ClinVar PMID:23349320
- AGO2 (argonaute RISC catalytic component 2): IAGP from ClinVar PMID:25741868
- MAGEL2 (MAGE family member L2): IAGP from ClinVar PMID:25473036
- GNAI2 (G protein subunit alpha i2): EXP from CTD PMID:17277016
- TAC1 (tachykinin precursor 1): EXP from CTD PMID:2445440; ISO PMID:2471579
- TRPM4 (transient receptor potential cation channel subfamily M member 4): IAGP from ClinVar PMID:21887725
- EDN1 (endothelin 1): EXP from CTD PMID:1309933
- GNRH1 (gonadotropin releasing hormone 1): EXP from CTD PMID:6350720
- QARS1 (glutaminyl-tRNA synthetase 1): IAGP from ClinVar PMID:28492532
- CHRNA3 (cholinergic receptor nicotinic alpha 3 subunit): IAGP from ClinVar PMID:25741868
- WNT1 (Wnt family member 1): IAGP from ClinVar PMID:22653731
- CYP2D6 (cytochrome P450 family 2 subfamily D member 6 (gene/pseudogene)): EXP from CTD PMID:19284319
